Organism: Homo sapiens
Source: Human Phenotype Ontology gene annotations

Genes with this phenotype in their diseases (1):
- CYP19A1 (cytochrome P450 family 19 subfamily A member 1): Aromatase excess syndrome (ORPHA:178345, occasional)

Phenotype: Enlarged uterus
Identifier: HP:0100878
Parent terms: is a Abnormal uterus morphology
